cellular response to ammonium ion
Macaca mulatta, Gene Ontology annotations

Any process that results in a change in state or activity of a cell (in terms of movement, secretion, enzyme production, gene expression, etc.) as a result of an ammonium stimulus.

Identifier: GO:0071242
Synonyms: cellular response to ammonia
Parent terms: is a response to ammonium ion; is a cellular response to nitrogen compound
Aspect: biological process
Evidence codes: IEA electronic annotation

Genes annotated directly (1):
- CPS1 (carbamoyl-phosphate synthase 1): involved in, IEA
